all-trans-retinol 13,14-reductase activity
Canis lupus familiaris, Gene Ontology annotations

Catalysis of the reaction: all-trans-13,14-dihydroretinol + A = all-trans-retinol + AH(2). Note that this reaction has only been observed to occur in the opposite direction.

Identifier: GO:0051786
Synonyms: (13,14)-all-trans-retinol saturase activity; all-trans-13,14-dihydroretinol:acceptor 13,14-oxidoreductase activity; all-trans-retinol:all-trans-13,14-dihydroretinol saturase activity
Parent terms: is a oxidoreductase activity, acting on the CH-CH group of donors
Aspect: molecular function
Evidence codes: IBA biological aspect of ancestor; IEA electronic annotation

Genes annotated directly (1):
- RETSAT (retinol saturase): enables, IEA; IBA
